Abnormal findings examination of lungs
Homo sapiens, Enrichr library PheWeb 2019

Set type: genes mapped to variants associated with a trait
Resource: http://pheweb.sph.umich.edu/

Genes (14):
ADAMTSL3, DGKH, DIS3L2, ERICH1, FBP1, FGF12, FOXG1, NELL1, POU3F4, RTKN2, RTN4, SCYL2, SLC17A8, YWHAQ
